Organism: Bos taurus
Source: Gene Ontology annotations
Aspect: biological process
Evidence codes: IBA biological aspect of ancestor; IEA electronic annotation

Genes annotated directly (3):
- MBTPS2 (membrane bound transcription factor peptidase, site 2): involved in, IBA
- SIGMAR1 (sigma non-opioid intracellular receptor 1): involved in, IBA
- A0AAA9TIB6: involved in, IEA

Further genes annotated to more specific terms (42):
A0A3Q1LVG5, AGR2, AKT1, ALOX5, ATAD3A, ATF6, ATF6B, BAG6, CREB3, DDRGK1, EIF2AK3, ERN1, ERP29, FICD, HSPA5, LPCAT3, LRRK2, NR1H2, NR1H3, PARK7, PIK3R1, PTPN1, RNF183, RNFT1, RNFT2,
SGTA, SIK2, SIRT1, SVIP, SYVN1, TMEM259, TMX1, UBQLN1, UBQLN2, UBXN1, UBXN2A, UFL1, USP13, USP14, USP19, USP25, WFS1

GO term: regulation of response to endoplasmic reticulum stress
Any process that modulates the frequency, rate or extent of response to endoplasmic reticulum stress.
Identifier: GO:1905897
Synonyms: regulation of cellular response to endoplasmic reticulum stress; regulation of ER stress response; regulation of response to ER stress
Parent terms: is a regulation of cellular response to stress
Regulates: regulates response to endoplasmic reticulum stress
Child terms with annotated genes: regulation of endoplasmic reticulum unfolded protein response (13); regulation of endoplasmic reticulum stress-induced intrinsic apoptotic signaling pathway (10); negative regulation of response to endoplasmic reticulum stress (23); regulation of ERAD pathway (17); positive regulation of response to endoplasmic reticulum stress (15)
